Organism: Rattus norvegicus
Source: Rat Genome Database disease ontology annotations
Evidence codes: ISO sequence orthology

Genes annotated directly (1):
- Kif26a (kinesin family member 26A): ISO from OMIM; ISO from ClinVar PMID:25741868

Disease: complex cortical dysplasia with other brain malformations 11
A complex cortical dysplasia with other brain malformations characterized by dilated ventricles and reduced white matter and associated with axonal developmental defects that has material basis in homozygous or compound heterozygous mutation in the KIF26A gene on chromosome 14q32.
Identifier: DOID:0061142
Synonyms: CDCBM11
Parent terms: is a autosomal recessive disease; is a complex cortical dysplasia with other brain malformations
